collagen type II trimer
Bos taurus, Gene Ontology annotations

A collagen homotrimer of alpha1(II) chains; type II collagen triple helices associate to form fibrils.

Identifier: GO:0005585
Parent terms: is a fibrillar collagen trimer
Aspect: cellular component
Evidence codes: IBA biological aspect of ancestor; IEA electronic annotation

Genes annotated directly (1):
- COL2A1 (collagen type II alpha 1 chain): part of, IBA; IEA
